Organism: Drosophila melanogaster
Source: Gene Ontology annotations
Aspect: molecular function
Evidence codes: IDA direct assay

Genes annotated directly (1):
- PolA1 (DNA polymerase alpha subunit 1): enables, IDA PMID:3112771; IDA PMID:3129427

Further genes annotated to more specific terms (18):
hdm WRNexo tos Rad9 Rrp1 Snm1 PolE1 CG43345 Pld3 PolD1 CG3358 Nbr CG3165 Exd2 PolG1 Snp Gen mre11

GO term: DNA exonuclease activity, producing 5'-phosphomonoesters
Catalysis of the hydrolysis of ester linkages within deoxyribonucleic acids by removing nucleotide residues from the 3' or 5' end to yield 5' phosphomonoesters.
Identifier: GO:0016895
Synonyms: exodeoxyribonuclease activity, producing 5' phosphomonoesters
Parent terms: is a DNA exonuclease activity
Child terms with annotated genes: 3'-5'-DNA exonuclease activity (15); single-stranded DNA exodeoxyribonuclease activity (9); double-stranded DNA exodeoxyribonuclease activity (5); 5'-3' DNA exonuclease activity (5)
